Organism: Homo sapiens
Source: miEAA, miRWalk GO mature

microRNAs (102):
hsa-let-7a-5p, hsa-let-7b, hsa-let-7b-5p, hsa-let-7e, hsa-let-7e-5p, hsa-let-7i-5p, hsa-miR-1-3p, hsa-miR-101-3p, hsa-miR-103a-3p, hsa-miR-124-3p, hsa-miR-125b-5p, hsa-miR-126-3p, hsa-miR-126-5p, hsa-miR-1260b, hsa-miR-1301-3p, hsa-miR-130b-3p, hsa-miR-136-5p, hsa-miR-141-3p, hsa-miR-143-3p, hsa-miR-145-5p, hsa-miR-146b-5p, hsa-miR-148a-3p, hsa-miR-148b-3p, hsa-miR-149-5p, hsa-miR-153-3p,
hsa-miR-155-5p, hsa-miR-15a-5p, hsa-miR-15b-5p, hsa-miR-16-5p, hsa-miR-17-5p, hsa-miR-181a-5p, hsa-miR-181b-5p, hsa-miR-181c-5p, hsa-miR-181d-5p, hsa-miR-182-5p, hsa-miR-183-5p, hsa-miR-186-5p, hsa-miR-18a-3p, hsa-miR-18a-5p, hsa-miR-192-5p, hsa-miR-193b-3p, hsa-miR-195-5p, hsa-miR-196b-5p, hsa-miR-19b-3p, hsa-miR-200b-3p, hsa-miR-200c-3p, hsa-miR-203a-3p, hsa-miR-204-5p, hsa-miR-20a-5p, hsa-miR-21-5p,
hsa-miR-215-5p, hsa-miR-217-5p, hsa-miR-22-3p, hsa-miR-221-3p, hsa-miR-222-3p, hsa-miR-23a-3p, hsa-miR-24-2-5p, hsa-miR-24-3p, hsa-miR-26b-5p, hsa-miR-296-5p, hsa-miR-29a-3p, hsa-miR-29b-3p, hsa-miR-29c-3p, hsa-miR-30a-5p, hsa-miR-30e-3p, hsa-miR-31-5p, hsa-miR-32-5p, hsa-miR-320a-3p, hsa-miR-328-3p, hsa-miR-335-5p, hsa-miR-338-3p, hsa-miR-339-5p, hsa-miR-342-3p, hsa-miR-346, hsa-miR-34a-5p,
hsa-miR-34b-3p, hsa-miR-34b-5p, hsa-miR-34c-5p, hsa-miR-365a-3p, hsa-miR-375-3p, hsa-miR-421, hsa-miR-423-3p, hsa-miR-424-5p, hsa-miR-429, hsa-miR-449a, hsa-miR-449b-5p, hsa-miR-451a, hsa-miR-455-3p, hsa-miR-484, hsa-miR-503-5p, hsa-miR-590-3p, hsa-miR-615-3p, hsa-miR-630, hsa-miR-633, hsa-miR-7-5p, hsa-miR-744-5p, hsa-miR-877-3p, hsa-miR-92a-3p, hsa-miR-93-3p, hsa-miR-93-5p,
hsa-miR-96-5p, hsa-miR-98-5p

microRNA set: GO0009314 response to radiation
